Organism: Homo sapiens
Source: DisGeNET, all sources
Class: Sign or Symptom

Score 0.1 to 0.3 (4):
- PRNP (prion protein (Kanno blood group))
- SCN9A (sodium voltage-gated channel alpha subunit 9)
- SLC20A2 (solute carrier family 20 member 2)
- CDC73 (cell division cycle 73)

Score below 0.1, mostly text-mined (2):
- IL6 (interleukin 6)
- NGF (nerve growth factor)

Disease: Jaw pain
UMLS: C0236000
